# MYO9B

Organism: Homo sapiens
Source: Enrichr library BioPlex 2017
Set type: proteins that physically interact with the named protein or belong to its complex
Resource: http://bioplex.hms.harvard.edu/

Genes (13):
- MOAP1 (modulator of apoptosis 1)
- EID1 (EP300 interacting inhibitor of differentiation 1)
- BPNT1 (3'(2'), 5'-bisphosphate nucleotidase 1)
- NEUROG3 (neurogenin 3)
- TMOD4 (tropomodulin 4)
- RBM33 (RNA binding motif protein 33)
- SDF4 (stromal cell derived factor 4)
- DKK3 (dickkopf Wnt signaling pathway inhibitor 3)
- SKAP1 (src kinase associated phosphoprotein 1)
- DQX1 (DEAQ-box RNA dependent ATPase 1)
- FAM131B (family with sequence similarity 131 member B)
- CDH5 (cadherin 5)
- IFT43 (intraflagellar transport 43)
